# anatomical structure morphogenesis

Organism: Drosophila melanogaster
Source: Gene Ontology annotations
Aspect: biological process
Further genes annotated only to more specific terms: 1403
Evidence codes: IBA biological aspect of ancestor; IEA electronic annotation; IMP mutant phenotype

The process in which anatomical structures are generated and organized. Morphogenesis pertains to the creation of form.

Genes annotated directly (2):
- 18w (18 wheeler): involved in, IMP PMID:7600965; IEA
- Rnb (R and B): involved in, IBA; IEA

Genes annotated directly: involved in, IEA (91):
Actn alphaKap4 Apc Apc2 arm betaTub56D betaTub60D betaTub85D betaTub97EF bt Cdc42 Cf2 CG12071 CG12084 CG31365 CG32668 CG33543 CG34353 CG42327 CG5721 CG7166 chp Crk csw Dcr-1
dock Dr drk drm Eph erm fipi fra gudu hbs IA-2 ich Ilk InR Kap-alpha1 Kap-alpha3 klg l(1)sc LanA LanB2 Lar loco MnM Obsc org-1
otk p115 p120ctn Pen pico PlexB PTP-ER Ptp10D Ptp36E Ptp4E Ptp52F Ptp61F Ptp69D Ptp99A Ptpmeg Ptpmeg2 Pvr Rab23 RhoGAP15B rn robo1 robo2 sc sdk Sema1a
sev shot sl sls sns sqz Strn-Mlck Toll-7 ush vap Vav vimar wb Wnt4 wntD Wsck

Genes annotated directly: involved in, IBA (26):
- tyn (trynity)
- fd3F (forkhead domain 3F)
- croc (crocodile)
- CG32006 (uncharacterized protein)
- FoxL1 (Forkhead box L1)
- CG17111 (uncharacterized protein)
- Dad (Daughters against dpp)
- fd102C (forkhead domain 102C)
- net (net)
- Smox (Smad on X)
- Ptx1 (Ptx1)
- Med (Medea)
- fd19B (forkhead domain 19B)
- nyo (nyobe)
- mey (morpheyus)
- fkh (fork head)
- fd96Cb (forkhead domain 96Cb)
- nompA (no mechanoreceptor potential A)
- tx (taxi)
- CG42326 (uncharacterized protein)
- slp1 (sloppy paired 1)
- neo (neyo)
- fd96Ca (forkhead domain 96Ca)
- qsm (quasimodo)
- Mad (Mothers against dpp)
- fd59A (forkhead domain 59A)

Identifier: GO:0009653
Synonyms: anatomical structure organization; morphogenesis
Parent terms: is a developmental process; part of anatomical structure development
Child terms with annotated genes: cell morphogenesis (493); morphogenesis of a branching structure (63); outflow tract morphogenesis (3); establishment of tissue polarity (86); foregut morphogenesis (9); hindgut morphogenesis (56); post-embryonic animal morphogenesis (465); animal organ morphogenesis (747); body morphogenesis (27); central nervous system morphogenesis (15); appendage morphogenesis (337); tube morphogenesis (179); spiracle morphogenesis, open tracheal system (23); embryonic morphogenesis (235); anatomical structure formation involved in morphogenesis (532); tissue morphogenesis (361); compound eye corneal lens morphogenesis (1); cell projection morphogenesis (408); anatomical structure regression (39); head morphogenesis (5); developmental growth involved in morphogenesis (81); apoptotic process involved in morphogenesis (1); ectodermal placode morphogenesis (4); male anatomical structure morphogenesis (19)
